Drugs and their targets in the Therapeutic Target Database (DSigDB)
Organism: Homo sapiens

Vatalanib: inhibitor of KDR; drug s of KDR
Telatinib: multitarget of KDR; inhibitor of KDR; drug s of KDR
CHEMBL196025: inhibitor of KDR
L000021649: inhibitor of KDR
SureCN899025: drug s of KDR
6-(1H-benzimidazol-2-yl)benzo[7]annulen-7-one: inhibitor of KDR
UNII-ZZ6VH5MZ17: inhibitor of KDR; drug s of KDR
252003-65-9: inhibitor of KDR; drug s of KDR
CHEMBL194747: inhibitor of KDR
CHEMBL202748: inhibitor of KDR
benzimidazole 2: inhibitor of KDR
CHEMBL193342: inhibitor of KDR
Lenvatinib: inhibitor of KDR; drug s of KDR
Cediranib: inhibitor of KDR; drug s of KDR
AGN-PC-0LQ3XC: inhibitor of KDR
CHEMBL230414: inhibitor of KDR
CHEMBL231153: inhibitor of KDR
2-Anilino-5-aryloxazole 11: inhibitor of KDR
153436-54-5: inhibitor of KDR, EGFR
CHEMBL222778: inhibitor of KDR, FLT3, KIT
Sunitinib malate: multitarget of KDR, FLT3, KIT; inhibitor of KDR, FLT3, KIT; drug s of KDR, FLT3, KIT
BMS-645737: inhibitor of KDR, KCNH2
Pazopanib hydrochloride: multitarget of KDR, KIT; inhibitor of KDR, KIT; drug s of KDR, KIT
Motesanib diphosphate: multitarget of KDR, KIT; inhibitor of KDR, KIT; drug s of KDR, KIT
OSI-930: multitarget of KDR, KIT; inhibitor of KDR, KIT; drug s of KDR, KIT
Motesanib: multitarget of KDR, KIT; inhibitor of KDR, KIT; drug s of KDR, KIT
Pazopanib: multitarget of KDR, KIT; inhibitor of KDR, KIT; drug s of KDR, KIT
Vandetanib: multitarget of KDR, RET, EGFR; inhibitor of KDR, RET, EGFR; drug s of KDR, RET, EGFR
4-trifluoromethylbiphenyl: inhibitor of KIF11
CHEMBL1171079: inhibitor of KIF11
CHEMBL390629: inhibitor of KIF11
(S)-enastron: inhibitor of KIF11
9H-Carbazole, 2-methyl-: inhibitor of KIF11
CHEMBL244510: inhibitor of KIF11
9H-Carbazole-2-carboxaldehyde: inhibitor of KIF11
CHEMBL396794: inhibitor of KIF11
336115-72-1: inhibitor of KIF11; drug s of KIF11
CHEMBL1173162: inhibitor of KIF11
CHEMBL242150: inhibitor of KIF11
(S)-dimethylenastron: inhibitor of KIF11
